Organism: Homo sapiens
Source: Enrichr library ClinVar 2025
Set type: genes associated with a disease
Resource: https://www.ncbi.nlm.nih.gov/clinvar/

Genes (12):
- ARID1A (AT-rich interaction domain 1A)
- ARID1B (AT-rich interaction domain 1B)
- ARID2 (AT-rich interaction domain 2)
- BICRA (BRD4 interacting chromatin remodeling complex associated protein)
- DPF2 (double PHD fingers 2)
- SMARCA2 (SWI/SNF related BAF chromatin remodeling complex subunit ATPase 2)
- SMARCA4 (SWI/SNF related BAF chromatin remodeling complex subunit ATPase 4)
- SMARCB1 (SWI/SNF related BAF chromatin remodeling complex subunit B1)
- SMARCC2 (SWI/SNF related BAF chromatin remodeling complex subunit C2)
- SMARCD1 (SWI/SNF related BAF chromatin remodeling complex subunit D1)
- SMARCE1 (SWI/SNF related BAF chromatin remodeling complex subunit E1)
- SOX4 (SRY-box transcription factor 4)

Set: COFFIN-SIRIS SYNDROME
